microRNA set: PCK1
Species: Homo sapiens
Database: miEAA, NPInter mature

microRNAs (41):
- hsa-miR-101-3p
- hsa-miR-126-3p
- hsa-miR-129-2-3p
- hsa-miR-1291
- hsa-miR-1297
- hsa-miR-1305
- hsa-miR-132-3p
- hsa-miR-140-3p
- hsa-miR-141-3p
- hsa-miR-144-3p
- hsa-miR-148a-3p
- hsa-miR-186-3p
- hsa-miR-194-5p
- hsa-miR-200a-3p
- hsa-miR-212-3p
- hsa-miR-26a-2-3p
- hsa-miR-26b-3p
- hsa-miR-3074-3p
- hsa-miR-3130-3p
- hsa-miR-3145-3p
- hsa-miR-3153
- hsa-miR-3183
- hsa-miR-335-3p
- hsa-miR-374a-3p
- hsa-miR-425-3p
- hsa-miR-4267
- hsa-miR-432-3p
- hsa-miR-4324
- hsa-miR-466
- hsa-miR-485-3p
- hsa-miR-500a-3p
- hsa-miR-510-5p
- hsa-miR-512-3p
- hsa-miR-513c-5p
- hsa-miR-514b-3p
- hsa-miR-548m
- hsa-miR-648
- hsa-miR-655-3p
- hsa-miR-656-3p
- hsa-miR-7-2-3p
- hsa-miR-770-5p
